5-amino-6-(5-phosphoribosylamino)uracil reductase activity
Saccharomyces cerevisiae S288C, Gene Ontology annotations

Catalysis of the reaction: 5-amino-6-(5-phosphoribitylamino)uracil + NADP+ = 5-amino-6-(5-phosphoribosylamino)uracil + H+ + NADPH.

Identifier: GO:0008703
Synonyms: 5-amino-6-(5'-phosphoribosylamino)uracil reductase activity
Parent terms: is a oxidoreductase activity, acting on the CH-OH group of donors, NAD or NADP as acceptor
Aspect: molecular function
Evidence codes: IDA direct assay; IEA electronic annotation; IMP mutant phenotype; RCA reviewed computational analysis

Genes annotated directly (1):
- RIB7 (2,5-diamino-6-(ribosylamino)-4(3H)-pyrimidinone 5'-phosphate reductase): enables, IDA PMID:23620735; IMP PMID:4555411; IEA; RCA (part of flavin-containing compound biosynthetic process; occurs in cytosol; has input 2,5-diamino-4-hydroxy-6-(5-phosphoribosylamino)pyrimidine; has output 2,5-diamino-6-(1-D-ribitylamino)pyrimidin-4(3H)-one 5'-phosphate(2-))
